GO term: mating
Species: Candida albicans SC5314
Database: Gene Ontology annotations
Description: The pairwise union of individuals for the purpose of sexual reproduction, ultimately resulting in the formation of zygotes.
Identifier: GO:0007618
Parent terms: is a multi-organism reproductive process; part of sexual reproduction
Aspect: biological process
Evidence codes: IEA electronic annotation; IMP mutant phenotype

Genes annotated directly (9):
- WOR1 (transcription factor WOR1): acts upstream of or within, IMP PMID:33915113
- EFG1 (KilA-N domain-containing central transcriptional regulator EFG1): acts upstream of or within, IMP PMID:33915113
- WOR4 (Wor4p): acts upstream of or within, IMP PMID:33915113
- AHR1 (Zn(II)2Cys6 transcription factor AHR1): acts upstream of or within, IMP PMID:33915113
- CZF1 (Zn(II)2Cys6 transcription factor CZRF1): acts upstream of or within, IMP PMID:33915113
- MFALPHA (mating pheromone alpha): acts upstream of or within, IEA
- WOR3 (Wor3p): acts upstream of or within, IMP PMID:33915113
- SSN6 (transcription regulator): acts upstream of or within, IMP PMID:33915113
- WOR2 (Zn(II)2Cys6 transcription factor WOR2): acts upstream of or within, IMP PMID:33915113
